GO term: positive regulation of autophagy of mitochondrion
Species: Mus musculus
Database: Gene Ontology annotations
Description: Any process that activates or increases the frequency, rate or extent of mitochondrion degradation by autophagy.
Identifier: GO:1903599
Synonyms: up regulation of mitophagy; up-regulation of mitophagy; upregulation of mitophagy
Parent terms: is a positive regulation of autophagy; is a regulation of autophagy of mitochondrion
Regulates: positively regulates autophagy of mitochondrion
Child terms with annotated genes: positive regulation of mitophagy (28)
Aspect: biological process
Evidence codes: IBA biological aspect of ancestor; IEA electronic annotation; ISO sequence orthology

Genes annotated directly (3):
- Bnip3 (BCL2/adenovirus E1B interacting protein 3): involved in, ISO; IEA
- Camkk2 (calcium/calmodulin-dependent protein kinase kinase 2, beta): involved in, IEA; ISO
- Fbxo7 (F-box protein 7): involved in, IBA

Further genes annotated to more specific terms (27):
Hdac6 Stub1 Vps13d Ambra1 Tomm7 Slc25a4 Ube2a Eif2ak1 Atp5if1 Igtp Dele1 Slc25a5 Cdc37 Htt Mul1 Hk2 Pink1 Nod2 Atg7 Vdac1 Huwe1 Oma1 Irgm1 Cers1 Prkn
Irgm2 Gba1
